Organism: Homo sapiens
Source: Enrichr library lncHUB lncRNA Co-Expression
Set type: genes whose expression correlates most with the named gene across public RNA-seq samples
Resource: https://amp.pharm.mssm.edu/lnchub/

Genes (100):
- ASPM (assembly factor for spindle microtubules)
- PATL1 (PAT1 homolog 1, processing body mRNA decay factor)
- SDR42E1 (short chain dehydrogenase/reductase family 42E, member 1)
- USP17L25 (ubiquitin specific peptidase 17 like family member 25)
- MKI67 (marker of proliferation Ki-67)
- H2AC11 (H2A clustered histone 11)
- USP17L12 (ubiquitin specific peptidase 17 like family member 12)
- TFCP2L1 (transcription factor CP2 like 1)
- SPATA31G1 (SPATA31 subfamily G member 1)
- IQGAP3 (IQ motif containing GTPase activating protein 3)
- USP17L17 (ubiquitin specific peptidase 17 like family member 17)
- TAS2R3 (taste 2 receptor member 3)
- USP17L27 (ubiquitin specific peptidase 17 like family member 27)
- H4C15 (H4 clustered histone 15)
- ACTR3C (actin related protein 3C)
- E2F8 (E2F transcription factor 8)
- USP17L19 (ubiquitin specific peptidase 17 like family member 19)
- USP1 (ubiquitin specific peptidase 1)
- TOPBP1 (DNA topoisomerase II binding protein 1)
- ANKLE2 (ankyrin repeat and LEM domain containing 2)
- USP17L29 (ubiquitin specific peptidase 17 like family member 29)
- PTBP3 (polypyrimidine tract binding protein 3)
- LIN9 (lin-9 DREAM MuvB core complex component)
- SERPINB4 (serpin family B member 4)
- GJA9 (gap junction protein alpha 9)
- H2BC11 (H2B clustered histone 11)
- CLINT1 (clathrin interactor 1)
- OR1E2 (olfactory receptor family 1 subfamily E member 2)
- SFMBT1 (Scm like with four mbt domains 1)
- INPP1 (inositol polyphosphate-1-phosphatase)
- ELF3 (E74 like ETS transcription factor 3)
- MUC20 (mucin 20, cell surface associated)
- CLCNKB (chloride voltage-gated channel Kb)
- USP17L10 (ubiquitin specific peptidase 17 like family member 10)
- CCNA2 (cyclin A2)
- USP17L24 (ubiquitin specific peptidase 17 like family member 24)
- GRHL1 (grainyhead like transcription factor 1)
- TMEM120B (transmembrane protein 120B)
- GPR15 (G protein-coupled receptor 15)
- EPHX3 (epoxide hydrolase 3)
- HMMR (hyaluronan mediated motility receptor)
- DEPDC1 (DEP domain containing 1)
- USP17L13 (ubiquitin specific peptidase 17 like family member 13)
- USP17L15 (ubiquitin specific peptidase 17 like family member 15)
- USP17L30 (ubiquitin specific peptidase 17 like family member 30)
- USP17L23 (ubiquitin specific peptidase 17 like family member 23)
- CLDN1 (claudin 1)
- KBTBD12 (kelch repeat and BTB domain containing 12)
- ZDHHC13 (zDHHC palmitoyltransferase 13)
- LIN54 (lin-54 DREAM MuvB core complex component)
- STPG4 (sperm-tail PG-rich repeat containing 4)
- NCK1 (NCK adaptor protein 1)
- OR2AE1 (olfactory receptor family 2 subfamily AE member 1)
- MASTL (microtubule associated serine/threonine kinase like)
- MYO19 (myosin XIX)
- TMOD3 (tropomodulin 3)
- TAS2R40 (taste 2 receptor member 40)
- CENPE (centromere protein E)
- POLQ (DNA polymerase theta)
- H4C14 (H4 clustered histone 14)
- AKR1E2 (aldo-keto reductase family 1 member E2)
- KIF20B (kinesin family member 20B)
- S1PR5 (sphingosine-1-phosphate receptor 5)
- TMEM213 (transmembrane protein 213)
- H3C14 (H3 clustered histone 14)
- USP17L26 (ubiquitin specific peptidase 17 like family member 26)
- PLSCR1 (phospholipid scramblase 1)
- OTUD4 (OTU deubiquitinase 4)
- ZDHHC23 (zDHHC palmitoyltransferase 23)
- PLK4 (polo like kinase 4)
- RHOV (ras homolog family member V)
- CEP55 (centrosomal protein 55)
- GAN (gigaxonin)
- MST1R (macrophage stimulating 1 receptor)
- H2BC18 (H2B clustered histone 18)
- USP17L28 (ubiquitin specific peptidase 17 like family member 28)
- IL15 (interleukin 15)
- NECTIN4 (nectin cell adhesion molecule 4)
- USP17L18 (ubiquitin specific peptidase 17 like family member 18)
- USP17L11 (ubiquitin specific peptidase 17 like family member 11)
- H3C15 (H3 clustered histone 15)
- KCNS1 (potassium voltage-gated channel modifier subfamily S member 1)
- USP17L20 (ubiquitin specific peptidase 17 like family member 20)
- BSND (barttin CLCNK type accessory subunit beta)
- CENPK (centromere protein K)
- ECT2 (epithelial cell transforming 2)
- USP17L22 (ubiquitin specific peptidase 17 like family member 22)
- FAM111B (FAM111 trypsin like peptidase B)
- USP17L21 (ubiquitin specific peptidase 17 like family member 21)
- NHSL3 (NHS like 3)
- RHOF (ras homolog family member F, filopodia associated)
- COQ2 (coenzyme Q2, polyprenyltransferase)
- SERPINB3 (serpin family B member 3)
- SOX30 (SRY-box transcription factor 30)
- ALS2CL (ALS2 C-terminal like)
- TRIM17 (tripartite motif containing 17)
- STIL (STIL centriolar assembly protein)
- KIF11 (kinesin family member 11)
- SMC1B (structural maintenance of chromosomes 1B)
- SANBR (SANT and BTB domain regulator of CSR)

Gene set: LINC02432
